GO term: cell division site
Species: Macaca mulatta
Database: Gene Ontology annotations
Description: The eventual plane of cell division (also known as cell cleavage or cytokinesis) in a dividing cell. In Eukaryotes, the cleavage apparatus, composed of septin structures and the actomyosin contractile ring, forms along this plane, and the mitotic, or meiotic, spindle is aligned perpendicular to the division plane. In bacteria, the cell division site is generally located at mid-cell and is the site at which the cytoskeletal structure, the Z-ring, assembles.
Identifier: GO:0032153
Synonyms: cell division plane
Parent terms: is a cellular anatomical structure
Child terms with annotated genes: actomyosin contractile ring (4); cleavage furrow (46); equatorial cell cortex (1)
Aspect: cellular component
Evidence codes: IBA biological aspect of ancestor; IEA electronic annotation

Genes annotated directly (1):
- GTF2B (general transcription factor IIB): is active in, IEA

Genes annotated directly: is active in, IBA (12):
- FRY (FRY microtubule binding protein)
- FRYL (FRY like transcription coactivator)
- SEPTIN10 (septin 10)
- SEPTIN12 (septin 12)
- SEPTIN14 (septin 14)
- SEPTIN3 (septin 3)
- SEPTIN4 (septin 4)
- SEPTIN5 (septin 5)
- SEPTIN7 (septin 7)
- SEPTIN8 (septin 8)
- SEPTIN9 (septin 9)
- TBC1D10B (TBC1 domain family member 10B)

Further genes annotated to more specific terms (48):
HMCN2, NDE1, SEPTIN6, HTR3A, PLK4, RHOA, SSH1, PPP1CC, MASTL, PLCD3, RACGAP1, MAEA, RAB11FIP3, CERS5, MYLK, SPIRE2, RALA, MYH9, RHOB, MYH10, RHOC, ANKRD45, WDR73, ECT2, DIAPH3,
RAB11FIP4, PSTPIP1, STAMBP, ICAM2, RAB11A, PKN2, ANLN, CEP55, MEN1, FSD1, ZFYVE19, ARF6, PKN1, ARHGAP19, RTKN, SEPTIN2, PSD, EXOC7, RAB21, LOC695267, NF2, HMCN1, PPM1J
